# HHEX (hematopoietically expressed homeobox)

Organism: Homo sapiens
Source: ChEA3 tissue library, prostate
Content: genes co-expressed with the factor in samples of this tissue

Co-expressed genes (300):
CUTC, PTPN5, FOLR2, RAB3IL1, SYS1-DBNDD2, PKD2L1, RADIL, RP11-488C13.1, USP35, PPP1R36, RPL17P50, TNNI2, SAXO4, SKAP1, NSMCE4A, SPI1, RP11-91P24.1, RP11-9E13.4, MMP17, CRB2, RP11-106J23.1, BTBD16, HTATIP2, MUS81, HTRA1,
TBX20, S100A6, NAALADL1, GALNT8, SLC15A3, FTH1P11, RP11-244E17.1, AKR1E2, EBF3, POU5F1P5, CTD-2026G22.1, PIWIL4, TNNT3, HSPA8P3, SLC39A12, IL15RA, CGAS, OPTN, RP11-177A2.5, PALD1, ZHX1-C8orf76, TH, PTP4A2P1, SPINK4, GLT1D1,
LGALS12, BATF2, BIRC7, RARRES2, IFIT1B, SNCG, SHLD2P1, SLN, C1QL3, RP11-757C15.4, PSD, KRT83, KLRC2, SAAL1, CAVIN3, CHURC1-FNTB, NPAS1, GGTA1P, CFAP58, C11orf68, GNG3, GSTM1, CTD-2587H24.4, EIF2D, MAMSTR,
SCT, RP11-578F21.6, METTL4, AIFM2, CATSPER1, DEFB124, KCNK7, POLR3DP1, CEACAM21, COLEC10, PPP1R14A, FABP4, VIP, HAND1, WDR25, RP11-331F4.4, KLRC3, AC002985.3, TIMM9P1, KCNH1, VASP, CIDEA, AC108448.2, RHOXF1, C8orf58,
TSKS, PRTFDC1, SEL1L2, RP11-119H12.1, AURKC, RAB34, RPS12P20, FERMT3, ZNF833P, RPL35AP23, XPNPEP2, CES5A, RP5-874C20.8, TET1P1, STX2, TRIM34, CHRDL2, TRPA1, CTD-2528L19.4, HAS1, NDUFB1P2, TSPAN4, SLC67A1-AS, PLAAT5, SLC5A7,
CTNNAL1, RASGEF1C, COX7A1, KLRC4, BTBD8, CTHRC1, BCO1, CCDC102A, RP11-793H13.10, EGFL6, SYN1, DRC10, FXYD6-FXYD2, RP11-797J4.1, CYP26A1, AC016292.3, IL13, CABYR, RP3-369A17.6, NT5C3AP1, RP11-8L18.3, SIPA1, PRRX2, OR6M1, TRIM6,
AOC4P, CES1P1, FAM24B, GAL3ST1, MYOZ1, DBNDD2, C10orf95, SLC7A7, PSMA2P1, RPL12P30, RP11-477L16.2, AP002381.2, KRT8P35, KIF7, RP11-259F16.3, SNX31, TAF9BP2, EGFL7, RPL21P8, GLIPR1L1, PIP4K2A, KAT5, HNRNPMP1, HOXB8, CASR,
POLE2, MS4A14, ANKRD13A, SHLD2P2, RLBP1, RP4-576H24.4, SLC6A12, RP11-474L23.3, SLC26A10P, MROH2A, REEP2, CTD-2560C21.1, RP11-631M21.7, OR2X1P, ABCD2, ANGPTL5, IGHD3-16, DYNC1I1, PCGF6, PTGS1, RP11-351O1.3, AC011530.4, LRRC18, NRBF2P5, RPL12P29,
STX4, NPHS1, RP11-211A18.2, SHF, SEPTIN10P1, GAL3ST3, ART5, WDR49, HNRNPA1P76, AL356053.1, NCAPH2, CACNA1F, RP11-344N10.4, RP11-368M16.3, RPL23AP33, CSNK1A1P1, AFAP1L1, BAG2, RP11-313I2.6, CCDC82, IGHV1-17, FCHSD2, RPS26P35, APBB1, RP11-278C7.2,
RP1-308E4.1, CTC-575C13.4, NYAP1, RP11-187E13.3, RP11-472I20.6, MS4A4A, RP11-115A15.4, PPP1R2P6, RP11-382N13.6, RP11-76E17.1, VN1R84P, RP11-321E8.8, PRSS56, RPL31P12, DNAAF11P1, RP11-17G11.1, ETV5, AC013262.1, IMPDH1P10, RP11-109G23.1, RAPSN, RAF1P1, RP11-489C13.1, CTD-2028E8.1, SLC13A2,
RP11-613H2.1, TRIM9, MS4A18, CST6, OR2AJ1, RP11-517A5.6, NPL, CBLIF, IGLV8-61, RPL30P13, ATP5PBP1, IGKV1D-33, VIM, NR1H4, CTD-3233P19.7, PAM, RP11-507K13.6, KIRREL1, OR5H8, RPL31P58, TAS2R14, RP11-667M19.1, TSPAN32, OCLM, THPO,
CTSF, PRKCQ, MTND2P5, VDAC1P12, RP11-325L12.5, CCDC178, IFFO1, HCST, TBX4, PHF19, OLAH, BTF3L4P4, CTA-440B3.1, NPPB, AC141272.1, P2RX6, TMEM176B, ACTG1P12, RP11-183E9.2, CALHM2, RP11-613F22.6, RASGRP2, KCNN1, RP11-341D18.5, TNNT2
